# GOBP_REGULATION_OF_BLOOD_VESSEL_BRANCHING

Organism: Mus musculus
Source: MSigDB 2026.2.Mm, GO biological process

regulation of blood vessel branching

Members (8):
- Vegfa (vascular endothelial growth factor A)
- Sirt6 (sirtuin 6)
- Mdk (midkine)
- Ctnnd1 (catenin delta 1)
- Fgf2 (fibroblast growth factor 2)
- Abl1 (Abl proto-oncogene 1, non-receptor tyrosine kinase)
- Fkbpl (FK506 binding protein-like)
- Ctnnb1 (catenin beta 1)

Exact source: GO:1905553
